translation release factor activity, codon nonspecific
Gallus gallus, Gene Ontology annotations

A translation release factor that is not specific to particular codons; binds to guanine nucleotides.

Identifier: GO:0016150
Parent terms: is a translation release factor activity
Aspect: molecular function
Evidence codes: IBA biological aspect of ancestor; IEA electronic annotation

Genes annotated directly (1):
- MRPL58 (mitochondrial ribosomal protein L58): enables, IBA; IEA
